Organism: Homo sapiens
Source: DSigDB
Evidence: ChEMBL activity

Targets (1):
- AQP4 (aquaporin 4)

Compound: 121-61-9
